Organism: Homo sapiens
Source: miEAA, miRTarBase mature

microRNAs (1):
hsa-miR-186-5p

microRNA set: TARSL2
